Disease: Geographic Atrophy
Species: Homo sapiens
Database: DisGeNET, all sources
UMLS: C1536085
Class: Disease or Syndrome

Score 0.1 to 0.3 (44):
CFH, ARMS2, CFI, APOE, CFB, C3, CFHR1, CFHR3, ABCA1, C2, C9, CETP, CNN2, COL4A3, COL8A1, CYP21A2, FUT6, IMPDH1, LIPC, PBX2, PLXNA2, RAD51B, RDH5, SKIC2, SRPK2,
SYN3, ALDH1A2, WHR1, SLC16A8, TMEM97, PILRA, NPLOC4, ARHGAP21, MARK4, TRPM3, ACAD10, CFHR5, HMCN1, EXOC3L2, B3GLCT, KCNT2, MFF-DT, ADAMTS9-AS2, C2-AS1

Score below 0.1, mostly text-mined (41):
AMD1, AMD1P2, HTRA1, RPE, DICER1, TLR3, VEGFA, ABCA4, CFD, GFAP, IL6, MMP9, NLRP3, TSPO, CASP8, CD59, CHRM3, CRP, CRYAB, CX3CR1, EFEMP1, CXCL8, LRPAP1, MBP, CD46,
MMP2, CD200, PGF, PRPH2, SOD2, TIMP1, TNF, TNR, VIM, HDAC9, ATF7IP2, C1QTNF5, CGAS, TDRP, MIR301A, MIR424
